# late endosome to Golgi transport

Organism: Dictyostelium discoideum
Source: Gene Ontology annotations
Aspect: biological process
Evidence codes: IBA biological aspect of ancestor

The directed movement of substances from late endosomes to the Golgi.

Genes annotated directly (1):
- DDB_G0280921 (Phox domain-containing protein): involved in, IBA

Identifier: GO:0034499
Synonyms: prevacuolar endosome to Golgi transport; PVE to Golgi transport
Parent terms: is a retrograde transport, endosome to Golgi; is a Golgi vesicle transport
